Gene set: Naive B Cell Peripheral Blood Human
Species: Homo sapiens
Database: Enrichr library CellMarker 2024
Set type: marker genes of a cell type
Resource: http://bio-bigdata.hrbmu.edu.cn/CellMarker/

Genes (9):
- PAX5 (paired box 5)
- FCER2 (Fc epsilon receptor II)
- CD27 (CD27 molecule)
- IL4R (interleukin 4 receptor)
- CD79A (CD79a molecule)
- MS4A1 (membrane spanning 4-domains A1)
- CD19 (CD19 molecule)
- CD38 (CD38 molecule)
- TCL1A (TCL1 family AKT coactivator A)
